Disease: retinitis pigmentosa 75
Species: Mus musculus
Database: Alliance of Genome Resources disease annotations
Description: A retinitis pigmentosa that has material basis in mutation in the AGBL5 gene on chromosome 2p23.
Identifier: DOID:0110361
Synonyms: AGBL5-RELATED CONDITION; AGBL5-RELATED DISORDERS; RP75
Parent terms: is a autosomal recessive disease; is a retinitis pigmentosa
Evidence codes: IEA electronic annotation

Associated genes (1):
- Agbl5 (ATP/GTP binding protein-like 5): implicated via orthology, IEA based on AGBL5 (Hsa)
